Cercopithecus diana: curated Gene Ontology annotations
Source: UniProt-GOA
Evidence codes: ISS sequence or structural similarity

Golgi apparatus (cellular component, GO:0005794)
- PRNP (Major prion protein): located in, ISS

membrane raft (cellular component, GO:0045121)
- PRNP: colocalizes with, ISS

plasma membrane (cellular component, GO:0005886)
- MC1R (Melanocyte-stimulating hormone receptor): located in, ISS
- PRNP: located in, ISS

copper ion binding (molecular function, GO:0005507)
- PRNP: enables, ISS
